Compound: Lopinavir
Species: Homo sapiens
Database: DSigDB
Evidence: PubChem bioassay activity

Targets (5):
- NR3C1 (nuclear receptor subfamily 3 group C member 1): Potency 23.9145 uM
- SMAD3 (SMAD family member 3): Potency 12.5893 uM
- ESR1 (estrogen receptor 1): Potency 21.3138 uM; Ratio Potency (uM) 23.0141 uM
- NFE2L2 (NFE2 like bZIP transcription factor 2): Ratio Potency (uM) 17.7787 uM; Potency 29.847 uM
- TDP1 (tyrosyl-DNA phosphodiesterase 1): Potency 7.9433 uM; Potency 18.8375 uM
